Gene list: Toriello-Carey syndrome ORPHA:3338
Species: Homo sapiens
Database: Enrichr library Orphanet Augmented 2021
Set type: genes associated with a disease
Resource: http://www.orphadata.org/

Genes (101):
PIGA, FAM91A1, CCNT2, DDX3X, ZBTB21, DDX5, BTAF1, SLC71A1, SRSF10, MIER3, DHX9, EIF2S3, XRN2, XPO1, SCAF8, TPR, ZNF207, EIF5, ZDHHC20, BCLAF1, NUP153, NUFIP2, PPP1R15B, RBM39, DHX15,
ZC3H11A, STAG1, PKN2, SUCO, SPTY2D1, ZBTB1, PDS5A, EXOC8, OSBPL8, GABPA, OTUD4, YME1L1, DIS3, PPP6R3, WASHC4, AP1G1, HNRNPH1, DDX21, RBM27, U2SURP, ARL5B, NUP98, ZBTB11, TRIP12, G3BP2,
EIF4G2, RBM12, RRN3, PTAR1, CHD1, PRPF40A, TRAPPC8, UBA6, SP3, TAF2, ZBTB33, SF3B1, STT3B, SMCHD1, MATR3, YTHDC2, PUM2, COPB1, SMARCA5, RANBP2, PPP4R3B, CDV3, NUP160, USP9X, TNKS2,
UBQLN1, SMC5, RLIM, TRA2B, API5, PPP4R3A, PAPOLA, AQR, LEMD3, IREB2, RALGAPB, POLR2B, SCYL2, HNRNPK, PRP4K, CNOT1, YTHDF3, GNA13, SON, NUP58, MED13, MARCHF7, PIKFYVE, WAPL, PPP4R2,
KLHL15
